lethal congenital contracture syndrome 1
Homo sapiens, Alliance of Genome Resources disease annotations

A lethal congenital contracture syndrome that has material basis in homozygous or compound heterozygous mutation in the mRNA export mediator the GLE1 gene on chromosome 9q34.

Identifier: DOID:0060559
Synonyms: LCCS; LCCS1; lethal autosomal recessive syndrome of multiple congenital contractures; LETHAL CONGENITAL CONTRACTURAL SYNDROME FINNISH TYPE; multiple contracture syndrome, Finnish type
Parent terms: is a lethal congenital contracture syndrome
Evidence codes: IAGP association of genotype and phenotype; IEA electronic annotation

Associated genes (1):
- GLE1 (GLE1 RNA export mediator): implicated, IAGP | implicated via orthology, IEA based on GLE1 (Sce), gle1 (Dre)
